# ZEB1 (zinc finger E-box binding homeobox 1) (part 1 of 6)

Organism: Homo sapiens
Source: GTRD 20.06
Method: at least one ChIP-seq meta-cluster of the factor in the promoter, -1000 to +100 bp from the transcription start site

Bound genes (18195):
C14orf93 AL731577.2 PGS1 TNF ZNF430 RNU7-148P ENSG00000278952 BOLA1 SLCO2B1 RN7SL736P PTGES3 LURAP1 SPTBN4 BAG6 ENSG00000267552 NPSR1-AS1 SEMA4D ENSG00000275359 DENND6A-DT ENSG00000249743 METTL4 ENSG00000240063 MPHOSPH8 PTCD1 ENSG00000254887
RSRP1 RASL11A AC010761.2 CTRB2 HAS1 JPT2 PFKP-DT STING1 NR4A1 ABCA7 PUS3 ZNF470 PRRC2B SP140L CCDC190 ENSG00000258691 CYTH2 ELAC2 RSBN1 MIR3936HG SNORD48 ENSG00000227799 CNOT3 AL691482.3 NEK7
SNX10-AS1 TSPAN32 SOAT1 HDAC8 CFDP1 PARVB PSMD7 PLXNB3 FCF1 CFAP95-DT ADGRL1-AS1 AP000892.1 ENSG00000254112 ENSG00000274491 RUNX1T1 SMAD1 ENSG00000255517 DYRK2 LINC02593 SRRM1 ATRX AC092802.2 KANK1 PRKCD LOC105379311
PHYKPL NOP2 ASB9 SBDSP1 RCOR1 ARL2BPP10 DIP2B IQGAP3 MCM9 RNU11-2P EIF2S3P1 ADCYAP1 SCRN2 ARX SDHAF1 CYP20A1 CSTF3 SPARCL1 RBFOX2 SMCR8 ENSG00000230990 ADGRE3 HDIP1 MTRFR LNCATV
RASSF3-AS1 PIK3CD-AS1 SRM ENSG00000212555 SLC1A4 AC006116.7 FGD2 RAB12 IER5 ZNF30 MIR6500 ENSG00000206120 ENSG00000233547 LOC105373953 HRCT1 ENSG00000267751 YIPF1 DIP2C RBP5 SLC2A6 LOXL2 HIST1H3B CRYAB LOC338694 AGPS-DT
TFAP2A RPAIN ZNF69 ENSG00000250159 MIR3120 AC016949.1 AL031665.2 PRRX1 JAK1 ENSG00000242390 MAP7 RIMS1 KRTAP5-8 CYP51A1-AS1 RPL22 MTIF2 AL354726.1 ENSG00000279407 OR52B2 RRAGC-DT ZNF295-AS1 SNRPB2 ENSG00000227036 MTND3P13 ELP6
EPM2A PTPN21 CD69 MZB1 PPP1CC PRDM8-AS1 SPIN1 TNFAIP8 RERG-AS1 LINC01280 ENSG00000272172 TLR5 ZNF655 IL3 PIGQ RNU7-181P ENSG00000234174 TBXAS1 AC096649.1 NUBP2 FH BRI3BP BMP1 AAGAB CEP15
ENSG00000253618 AC104564.3 AC010463.3 ENSG00000253603 ENSG00000226510 EXOC4 CCNE2 DYNLT1 LINC02828 VWA5B2 DLG4 LOC107986277 UBE2L6 SRP14P5 SERPINB5 ENO1-AS1 ENSG00000233825 ARHGAP21 ENSG00000255326 SLC4A8-AS1 TTC32 RPS27AP1 OTUD7A SNX31 MYD88
TRIM59 TMED9 SRSF10 GRK3 IL2RB GTF2H1 URM1 TRMT10A PDZD8 SMAD7 ENSG00000141858 ZNF212 EMBP1 CDCP1 PIDD1 COG8 PDX1 RASSF5 LPAL2 ILRUN-AS1 SFN DTWD2 PPP1R26-AS1 AC242022.1 AC090415.2
ARHGEF40 FLG-AS1 GALNS GPHN AP002008.1 ENSG00000280426 ENSG00000266202 RRAS2 BIRC7 REX1BD KIF1A HLA-B AKAP6 ARHGEF1 TECR AC009309.1 SDCBP UFL1 C9orf85 WDR70 SERINC4 SCN1A LDAH FAM151B AC021549.1
SBDS THAP12 ME2 RNMT ENSG00000253330 CLU PGRMC1 RBM15B ZC3H10 MIR7848 PHF8 AIF1L ENSG00000249020 MIR1224 GRIK4 CCDC92 PPIA ENSG00000254333 CDIP1 PFKFB3-AS1 ENSG00000249820 TMEM63C MT-ND6 ENSG00000251244 ARHGAP29
MRPL13 DICER1-AS1 SNRK ARAP2 NIPAL4 JAKMIP1-DT E2F5 NUDT16 AP003555.1 SCAF11 IMPDH1 SEC16A POLE C15orf62 HSPA9 ENSG00000204121 BCL2L1 ENSG00000176882 ENSG00000260186 EVPL TMEM138 CDADC1 ADM SLC35B1 NCOA2
LSM3 LEPROTL1 SQLE ALG2 POLR2F MIR4466 STX8 ENSG00000234678 BICRA GSN-AS1 ENSG00000230500 RPS2P34 LRRC20 RNU6-1145P ENSG00000272259 HIKESHI ENSG00000225205 B4GAT1-DT MBTPS1 WBP4 EXOSC3 TFG LOC105371956 SNORA9 FAT1
PKP4 ZKSCAN3 ENSG00000267059 AP3B1 DUBR CHD2 RPL36A-HNRNPH2 ENSG00000233928 TRIM8 BUD13 SLC39A8 AC008738.1 DEAF1 SGIP1 HEMK2 ERAP2 ENSG00000213184 DMTF1 SMIM29-AS1 APBA3 ANKRD24 HRK NDUFAF3 ZFP90 AMH
SLC6A9 ENSG00000273106 GGT7 SLC9B2 USPL1 LOC124901355 ENSG00000259676 ERBIN AC092944.1 CBFB ENSG00000242759 MIR1226 ARL6IP1 ZNF529 ZDHHC15 NUP54 EID2 SNORA37 XRCC3 ANO8 MYO15A AC027544.2 ENSG00000273536 AC087276.2 KIAA0930
CYTH3 LINC01013 TXNDC5 ITGB1 PCYT2 KLHL25P1 MZT1 ENSG00000267121 GHRL TRBV25OR9-2 NEAT1 GHRHR ENSG00000228065 CLDN8 DOHH NDUFB8 RFPL1 EPHA1 HBP1 ATP5F1B PCDHA6 ENSG00000256717 ATP6V0A1 OR2W5P NUDT17
NRIP3 MRM2 SPAG6 MICALL1 ENSG00000276087 MAPK9-DT METTL25 LINC01820 DHFR KCNIP2-AS1 RNU7-70P CYP39A1 NOL4L DDX47 IFNAR1 NMUR1 RPL7AP60 MGRN1 ENSG00000267149 HSPA8 ZNF44 SERINC2 FKBP1A ADGRG6 PGM1
DEPDC1-AS1 SLC15A3 ENSG00000278977 PCCB DUSP22 ACLY ENSG00000255104 HELT PEX2 WDR86-AS1 MBNL3 HACD1 AC097480.1 ALDH9A1 AC118553.1 ENSG00000256742 ALDH1L1-AS1 IGLV1-40 KIF23 HAT1 AEN YPEL4 CCR5AS TEKTIP1 RN7SL446P
ATF7IP SEL1L2 C10orf95-AS1 CDC20B NEURL2 RN7SL685P MAK SPCS1 ANXA13 MIR3166 SPANXB1 AC008957.2 PRDM8 POLR3K RPP38 AKT1S1 MIR5700 AF213884.3 LINC01870 AP1M2 AQP11 ADD2 DUSP1 PEX39 ENSG00000234350
ENSG00000280046 TIRAP LIMCH1 GPLD1 NDUFS1 AC245014.1 MGST3 AC010223.1 PROM2 RDH13 ZBTB18 AKAP8 ENSG00000255054 TYW3 SLC35B4 SNCG THBD ENSG00000258777 ZHX1-C8orf76 ENOX1 SRSF7 UVSSA THAP9-AS1 SIAH1 DENND5B
AC007656.2 IL17RB CPB2-AS1 ENSG00000267278 TNKS DAB1 SLC27A4 ENSG00000197536 FLOT1 LYPD3 MIR744 HILPDA-AS1 MAP3K12 BAZ1A KHDC1 ITIH4 ABTB3 GNAL RGP1 GATAD2A LOC646012 CYP4F8 TRGV9 DEPDC4 MIR5197
ENSG00000204110 STXBP4 TIMM22 TNK2 MORN3 SPINT2 RPL35A TASOR2 CTRL SNORA44 MZF1 CFAP57 ADGRE5 AC125611.3 TIGAR CXCL2 ZNF837 TAB2 TIMM10 CYP4B1 USP53 BAZ2B-AS1 ZNF174 NAA20 RNF216P1
ZNF266 AL645608.8 FDFT1 MED15 MORC4 ENSG00000272053 NFKBIL1 ENSG00000245385 RB1CC1 DEGS1 FYB1 XTBD1 JAKMIP2-AS1 AC023051.1 DPYSL3 NCKAP1 VLDLR-AS1 MIR615 DGAT2L7P DDX18 AC100786.2 HLCS MBD2 OR2F1 BICRAL
IRAK1 FST RNU1-6P IFI30 GCC2 RPS12P2 RNU6-767P CDC27 CARMIL2 ENSG00000227482 CCDC125 ENSG00000224988 LRBA TGILR ENSG00000225851 LOC105369306 SCARNA23 SNORD45A ENSG00000254054 PDXDC2P-NPIPB14P NEMP2-DT LURAP1L FAM20B MIEF1 NIPAL2
ADRA1B POLR1HASP LRRC37A3 ADI1 ECHDC1 PLEKHA2 DNAJB14 CTU1 ENSG00000271498 SOCS1 LMNB1-DT TRAJ61 EML3 TMOD1 RN7SL418P VTCN1 RNU6-92P AMZ2 OLFM1 EMILIN2 FAM91A1 MCTS1 CD81 ZNF583 GATA3
USF3 NIFK TRBV12-2 NDUFB4 DDRGK1 KDM3A LINC01910 PTGIR MIR100HG AC103993.1 MIR1537 CRACR2B PPARA COMTD1 PSMG3 CLIP1 GTF3C3 PCGF5 ENSG00000263307 CCDC83 ENSG00000283162 MIR3681HG AC099508.1 CASP7 METTL13
LOC124902324 C5orf63 UROS GNG5 ENSG00000163602 ENSG00000256861 PSG6 RGS2 PTGES2 RADIL ENSG00000255182 NDUFA6-DT RSPO4 LINC00665 ENSG00000278982 RNF225 MIR6815 SASS6 ENSG00000230647 MAPK8IP3 ENSG00000245694 C1QTNF9B XPC FIZ1 AC087623.2
BTN3A1 DNAJC9-AS1 WIZ TCF12 DUSP18 ADAM19 AC018752.1 BAZ2A SP2 COL7A1 LZTS3 LINC00886 TSC22D4 NXPE2 ATP6V0C THSD7A CDC42BPG VSNL1 GOLGA8B SFT2D3 RASSF1 ATP6V0D1-DT ANKRD36B SNORD58B RAD21
CPT1C LENG1 PHLDA2 APMAP BPIFB1 ZNF345 GAN TRAPPC9 BRD3 POM121 LOC124905176 GON4L PACRG AC090607.5 PIP4P1 GGA3 ZNF507 AC135050.4 PIEZO1-AS1 RBAK-RBAKDN USP43 ENSG00000270090 DSTN ADAM12 SARM1
ENSG00000226644 AKAP19 HIF3A ZBTB9 TMEM114 LYNX1 ENSG00000261514 RBBP7 PTGES3L RB1-DT INTS9 B4GALT5 EIF4EBP1 KIF1B SUCLA2-AS1 AL078599.2 IFI6 SMAD6 SMCO4 HILPDA GPN1 NPM2 TMEM242 CREB1 Vault-3
ENSG00000247324 MKNK1 AC093503.1 ANKRD13C LINC02985 AC243829.1 SLC7A6OS NFATC3 DSC2 ENSG00000255819 GSPT2 PTPRM TMBIM6 ATR SCAF8 AP001972.4 VWA2 BABAM2 MRPL39 VPS13C LINC00254 ZBTB12 ZRSR2 PDK3 BPHL
GOLGA7 MTRF1L LOC101927609 CWF19L1 KRT72 PXMP2 RPL29P35 CPSF7 GSTM3 PKD1L1 MIR5195 CLCNKA OTUD7B ENSG00000275461 PLK2 SLC8A2 ZNF713 EPC1 CHMP4A ZNF140 WASHC2A AP003128.1 GALNT1 AC021188.1 XPO7
RNU4-2 MYO1A ANXA2 DAB2 CYP4V2 AXIN1 MT-TP SEC24B-AS1 ATAD3A SLC43A2 ENSG00000233672 EPRS1 GLYCTK RBM27 UPF1 LIMK1 DPP4 CHRM1 ENSG00000228952 ATP5MF TWNK MRPL49 LBR RAET1E AC009511.2
DCAF10 DNAAF1 BAIAP2 PSMB9 SAMD11 TMSB15A SLC44A2 CSTF1 BCR CCDC124 ENSG00000273432 CD27 UBP1 ENSG00000249986 PNPLA4 COL11A1 LIN7C ENSG00000243583 AFAP1L2 SNAPC5 C5orf52 ASPH KLHL28 AC123595.2 ELK4
NECAP2 MT3 AZIN2 ENSG00000227938 SLC25A44 AHSA1 ENO2 ENSG00000224680 STMND1 CENPW MYO6 MTOR ENSG00000279048 CATSPERE FLJ46284 MCCC2 AC006116.9 PGRMC2 ERVV-2 AARSD1 PARVG TMEM97 TCERG1 NOP9 BDNF
NMI RNU7-23P ANTXR2 LINC00861 NEK8 WEE1 CCDC85C LCA5 AL590483.1 LARP1B ISLR2 ENG SYCP2L BBLN MRPL41 TYSND1 ARHGEF10L FBXO32 ZFHX4-AS1 PPP2R1A ZNF641 ENSG00000280575 NFIB-AS1 POLR3D PGLS
PLEKHM2 LRIG1 RPL21P18 NSD1 YES1 CORO1A TIRAP-AS1 PABPN1L RPS6KB2 ZNF321P AL445309.1 ENSG00000224078 BRAT1 MIR210 TNS4 RRP15 STK40 BNIP3P19 ENSG00000234695 ENSG00000176700 STOML2 NRDE2 CRISP1 LMNB1 CFAP43
UCP2 DYRK4 CCDC177 PHB2 MRPS34 H2AC9P SEH1L ENSG00000258623 AC137770.1 RYR3-DT BICD2 CD163L1 TMUB2 MKS1 ARID5A GTF2E1 ZNF781 SMARCC1 PARD6A C6orf47 AP000721.2 PLEKHH2 TUBB2A ATP6V1E1 UNC13A
PIK3R1 INS-IGF2 RETREG2 TSPYL1 ENSG00000279759 AC092958.2 DNAH10 RNASEH2B ADGRD2 HJURP ENSG00000267740 SDR42E1 SACK1D MGAT4A GLIPR1 MAP4K1 RLIG1 SNORD45C TRAPPC2B CHST10 AC073957.1 AL133232.1 ZNF337 LINC03033 MYCBP2-AS2
TSR2 RPS17P10 CHRNE LOC101929270 IMMP1L ANKRD18B CCDC159 WDR13 ENSG00000232104 RFX5-AS1 EAF2 KHNYN GOT2 NDNF ENSG00000257489 DENND3-AS1 LINC03099 ZNF519 APEH EVX1 NAXE HEG1 OBSCN-AS1 OAZ2 ABALON
PDZD11 Z98752.4 ZNF689 COQ10A PPWD1 AL360270.3 FAM222B TTC9-DT SLC5A5 ZFYVE9 ERCC3 PTRH2 TMEM102 GOLGA4 TOM1 AC011466.1 GAS1RR BCL6B CMTR2 ANKLE1 MSRB3 LINC00853 RF02164 DRC4 DBNDD1
CAV2-DT NAA25 RFXAP AC023115.1 MYO10 MAL2 DNASE1 RNY3P13 KIAA0586 SNX7 ENSG00000228350 ASAP1 ENSG00000244422 IDI1 BCL11A PAF1 PSMB10 TMEM183A SPTSSA TRAV12-2 HTR3A RPSAP35 MAPK12 CERT1 RN7SL494P
GNL2 KIT ZFP37 LMF1 LRRC34 FAAP100 SLC46A1 ELP4 UBXN11 COL22A1 RNU6-856P RNASEH2C VPS37A NARS1 MTMR4 ADGRG1 SNORD100 CIRBP HEY2 POLR2J3-UPK3BL2 SPDEF IL6 PTCH1 RNA5SP333 LOC124904535
NDUFS3 KCTD20 LPXN PCNT ATP6V1A INPP5B ACP2 LMNB2 HAS2 ABCB1 ADIRF ELMO1 PRADC1 ENSG00000216378 AL162231.2 SUCLG2-DT PPP1R26 ATP1B3 LOC105370777 RN7SL397P TTC9C ADAM29 LOC105371899 ACP5 KCND2
MPI TMSB15B HDGFL3 AC083880.1 CFAP58 RDH5 ROCK1P1 NAGPA SHANK1 TMEM258 P4HA3-AS1 EXOC2 UEVLD ENSG00000227589 ENSG00000268790 GRB2 C11orf24 ENSG00000283189 ENSG00000233664 SENP2 APTX CDC34 SLC39A5 ENSG00000262304 TMTC2
RNU4-60P RCBTB1 ENSG00000226819 HAS3 LMTK3 HMG20B GPR27 AL033381.2 ENSG00000223485 TRIM15 MAP1LC3A ENSG00000229204 ZNF827 MRO CKAP2 RBM22 EIF4E1B ATP9B MACROD2 ENSG00000243388 SYT5 FBXO27 SNAP91 DYNC1LI2 CWC27
PUSL1 CT62 AC006213.2 RNU7-27P BBC3 OGDH MUC3A ENSG00000275400 DDOST TRPM3 LOC124900217 HEXIM2 RNA5SP21 KAZALD1-DT HLA-F-AS1 ENSG00000279281 ZNF649 KHDRBS3 LINC02122 AC114271.1 AL160163.1 RPS28 ENSG00000273297 ENSG00000249860 ADAMTS1
AC023481.1 ALG9 GFAP SPOCK2 CCDC34 CFAP263 RNF214 ENTPD2 CXADR AL139317.3 CACNG4 RNA5SP55 ZFAT AP5S1 KLHL10 ZNF518A POGK LINC00339 ZNF582 ENSG00000249421 RAMP1 ENSG00000215878 CFAP70 ZDHHC21 SMNDC1
LINC02028 RNU6-9 TMEM35A LOC390332 STK11IP CCP110 TMEM14B-DT TRBV5-7 RPL11 SRSF5 CIBAR1 APOBEC3B AC009148.1 SEC31B AURKB LPAR5 ENSG00000235424 ATXN10 PSMD13 ENSG00000230992 ENSG00000259564 ENSG00000277830 PCM1 FAM43A GOLGA7B-DT
MYH15 PAIP2 ABHD6 GOLIM4 ELOVL2-AS1 RAD9A AP1M1 ENSG00000270729 CDK5RAP1 CCDC42 DHX38 AP003306.2 ALG3 ENSG00000272721 AL161785.2 OXR1 PLPPR2 OPTN AGBL2 ZNF605 ENSG00000254854 PSMD12 ANK2 ACTR3C AC004241.4
INCA1 USP2 STON2 IGLV3-32 MYH9-DT YIF1A FIG4 RNU6ATAC32P LOC124900886 ACAN NSMF CCBE1 MEIS2 LOC124902629 NFKBIE BOD1 CLDN5 SLC39A13 MEFV DHTKD1 AC015936.2 PRKAB2 TMEM120B NDUFAF6 GAR1
PPM1AP1 GPX2 MIR3193 SGMS1 SLC41A3 RPL19 TNN WNK2 AC091820.2 VASN SORL1 ENSG00000280530 GGNBP2 AL590666.3 OAS3 CPNE4 TSTD2 ZNF701 H4C3 GJB2 IGDCC4 CUEDC1 TRAF3IP2 GJD2 EFCAB8
PSCA C3orf22 DDHD2 COXFA4L2 ITGA10 PSMB6 PIGN SLC2A14 CPAMD8 AL121944.1 MIR4428 ENSG00000256035 ACSF3 AL512598.1 SCAMP5 NFATC1 PTBP3 OR5G1P NLRP12 TMPRSS11B ENSG00000227946 NKX6-1 GRK3-AS1 SCARB2 MIR4520-2
ENSG00000227486 KIRREL3 RNU6-939P RANBP3 SYNE4 TIA1 P2RX4 AF131216.4 ZNF594 PCYOX1L LRRC27 UBE2J2 REL-DT ASIC1 TEDC2-AS1 FAHD1 ZNF222 TBC1D15 RAB36 ANKRD6 NRXN1 ST14 RGS14 ENSG00000279029 ENSG00000268995
ETFA DSN1 CCDC167 ENSG00000228327 NABP1 COMMD2 TOMM34 UTP4 SLC30A10 FHL3 LRRIQ1 FGFR2 TMEM116 LAMB4 AL359258.2 RNU6ATAC4P ENSG00000259053 ZNF879 BRAP ENPP3 VIRMA-DT ENSG00000223635 STPG2 HRAT17 QRSL1
SSR4P1 EEF2 ZNF485 SLC16A14 RFX2 PGGT1B ENSG00000274760 SBF2 AC026583.1 FKBP9 ENSG00000254212 RGS20 RACGAP1 CT83 PGCKA1 ARHGAP45 MRPL40 LBH FBXO2 COPS7B CDC50A C19orf81 B3GNT8 ZNF385C SUGP2
CTSZ COQ7-DT AC013565.3 HTRA2 ARPP21 MIR320A SH3BP5 TMCC3 ENSG00000242337 NCALD IL6-AS1 GDPD5 AC007950.2 RANBP17 ENSG00000233246 DUT NDUFV1 EIF1B SAFB2 SNX20 NBPF19 ENSG00000146147 AC008735.2 SRP72 HTD2
HYMAI ZNF839 PLEKHA5 GRAMD2A LINC00957 NPAS1 TFB2M RBM14-RBM4 SRRM3 CFAP69 CIAO2A HSPB2 PTBP2 TNFRSF18 CHST15 ST6GALNAC3 COA5 FAM168A C6orf136 CNTROB GATA6 HAUS5-DT LOC105371856 ENSG00000232879 TLX2
RAB13 NUDCD1 IL36R DDX19B TAS2R10 ENSG00000279993 HELQ PDK2 MT-ATP6 LDLRAP1 UPK3A AC108751.4 C1orf174 AL355490.2 ENSG00000252284 AC079598.1 ENSG00000258633 EIF2S2 CHRDL1 ATXN7L3B IDH3G ABHD4 SLK GMIP AC093152.1
FMNL1 AP3M1 SHARPIN FNBP1 SNORD15A TMEM237 SETD4 MAPK1IP1L LINC02614 LINC01429 TMSB4XP4 DDX54 CAPN2 DENND11 AP000692.2 NAPA MIR5008 TRMT9B C1GALT1 TC2N SUPT5H AC027031.2 ENSG00000245322 LOC124900372 URI1
MIR508 RPS9 TTC16 ZBTB20-AS1 DDX46 LTF TNIK PRCP ANKRD49 LINC00652 AC007728.3 UCN2 LINC01111 HEY2-AS1 TAC4 ENSG00000253468 AOAH TNKS2 DCST2 CSF2 ZDHHC12 ZNF670 HMGN4 LSR PAQR4
LIMS1 NFKBID MCAM ANGPT1 ENSG00000255267 ZNF25-DT ACSF2 WDR87 ZNF709 ENSG00000253180 IFFO1 HDAC9 CEACAM22P RNF126 OSTCP2 FAM20C AC132219.1 H1-4 FAM241B ZNF398 PLEKHB2P1 ACAP1 COL4A5 ENSG00000228737 IMMT
ENSG00000254255 MTND1P15 HSPBP1 STRA6 CIB1 FABP5P5 IPO5 TVP23C ENSG00000225264 BDNF-AS PSMC1P6 USP3 IRAK4 ENSG00000244247 RNF32-AS1 B3GALNT1 AC015967.1 ZBTB26 MIR152 RGS16 GNA15 STK24 ZNF542P ENSG00000267179 CFAP61
LOC105372430 ADGRV1 TBC1D8B ENSG00000253535 HLTF-AS1 C5orf46 TMEM182 SETD9 BATF3 APC RORA ZNF668 CYB561 SCYL2 TRGV7 NSG1 ZNF682 ZNF385A MT-TS2 PARS2 ENSG00000276569 KIFC1 CYTH1 PALLD SDHD
SNORA21 RNU5D-1 FUNDC2 NUDT16L2P GLT8D1 ENSG00000223935 RELN INSIG2 IKZF4 SLC26A4 ARID3A MAP3K20 SMU1 MIR155HG ZNF264 TUBGCP3 INTS8 LMAN1L RBBP8-AS1 EPHA5 NPHP3-AS1 CATSPERQ LINC00941 C17orf67 P2RY8
RPS21 FMC1-LUC7L2 KBTBD6-DT AC090109.1 PPIL3 COQ6 LOC105370792 METTL18 SLC25A36 POPDC1-AS1 ENSG00000283515 KCNT2 POLR3C FAM117B CSTBP1 BCAS3 OTUD6B EIF1 CDRT15P3 MCMBP NRSN2-AS1 SGF29 STAG1-DT ENSG00000215179 BCL2L2-PABPN1
SYNCRIP ENSG00000279275 RIMBP3 MIMS1 SERTAD3-AS1 KIAA1586 MAML1 MIR141 TIMM29 EPCIP-AS1 AC138360.1 AC073896.4 FAM120B SS18 EIF2B2 API5 ANKRD20A18P CD47 DENR COL20A1 YWHAQ CCL15 M6PR TIGD1 ENSG00000236779
CES2 CYB5R1 OR5G5P RN7SL1 MAP7D3 MYO1D CTDNEP1 CEP112 SERTAD3 RNU6-694P DET1 ZNF546 RAB1A CD58 ELANE H4C2 SMARCA2 FSIP1 HINFP ZNF763 MIS18A-AS1 LOC100128770 P3H4 ENSG00000223653 BLID
RIPOR1 PLAGL1 ENSG00000276678 BMAL1 RPRM RBM7 NR3C1 DNAJC28 MACROD1 ZNF470-DT IL15 ZFX-AS1 SERAC1 GASK1B-AS1 SYNGR2 MYEOV POLR3E RFK LINC01479 ENDOV PBRM1 DDX23 GPS1 AC020900.1 STIM1
AC005342.1 CORIN RALGAPB AC006058.3 LOC101926956 KIN INTS11 OPA1-AS1 TNFRSF14 IFT172 AASDHPPT NOL3 ZBTB20 CHAF1B CLPX CDKL2 ABCB8 RCC2 IPO9 ENSG00000260778 TRIM68 ENSG00000259060 COPS8 NACC1 WDR4
ROBO4 CKLF ENSG00000227028 FKBP5 ZNF280C SEZ6L ENSG00000228404 BCL2L2 PCYT1B TSEN34 PIGF SLC25A4 AMPD2 MRPL17 ZNHIT3 EDN2 CDS2 SLC6A6 COL6A1 ITPRIP RPPH1 H2AC15 ENSG00000283023 SLC26A10P GMPPA
DDX19A GALNT2 RAB40C LOC101930276 ZNF3 LINC02817 CLSTN3 CHMP4B PRSS36 WWC3 AC135012.1 WARS2-AS1 UTP3 NUP214 ENSG00000256221 MIR519D STX7 UBL7-DT ILDR2 CMTM7 VPS41 MYNN ENSG00000259130 PABIR2 LOC389602
ANKRD29 RNA5SP155 ZNF300 DCP1B AL358933.1 WHAMM NUP153 TACR2 ACTR6 MAPK10 IPO13 MIR107 DCTPP1 NUMA1 FADS3 DNAJC10 ENSG00000229068 ENSG00000259380 GUCY1B2 SULT6B1 CNP AL365356.4 AC004839.2 ZNF865 CRPPA
CXXC5 RITA1 AMANZI AL157813.1 PLAGL2 RNU6-7 SIX4 MCM2 REL SEC22A AC068389.2 BCKDHA FOXJ2 DCUN1D3 ENSG00000280161 TAF9B NT5C ETAA1 MIR3913-1 LINC02762 AC243571.2 PCDH7 ALAS1 RNU6-570P STPG1
LRRK1 ACBD3 IPO4 ERMARD AC010735.2 NDUFA5 TRIM23 RRN3P1 MIR4479 RNF222 AMFR ENSG00000260874 AC078850.2 EREG ENSG00000260669 ACACA BGLAP PAICS PUF60 ANKRD62 ALKBH8 LOC100507053 HEATR1 ZYX CCDC107
ENSG00000237854 NANOS3 CD46 ENSG00000237590 PACRG-AS3 ARMC10 SEC24C INO80C ABHD11 TRMT10B ENSG00000273674 MIR924HG NCOA1 ENSG00000225138 CD99L2 NDUFV3 SNHG20 STX5-DT ZSCAN5A QRICH1 PACRGL EMB C12orf75 SYT6 S100A13
PTHLH AP000879.2 RPS14 AL139384.2 WSB2 UTP15 DCAF15 RNU6ATAC11P CNN3 LDB2 AC008403.3 GOLGA5 GLG1 ENSG00000279259 NAGA TSPOAP1-AS1 ACVR1C SLC38A9 PDLIM1 IFI35 FLJ13224 WDR1 CELA3B DNAJA4 ENSG00000269181
HDAC11-AS1 TRIM47 MARCHF4 ENSG00000239941 AL592146.1 OBSCN CEP131 SMC5 ENSG00000272741 MAPRE3 TRMT11 AC068898.1 AL162151.1 MIR34AHG MED27 ACADVL ZNG1E NRIP1 DDIT4-AS1 RN7SL672P NEDD8-MDP1 H2AC2P FAM88B GDI2 LOC105375484
NUDCD3 ARMC5 ZNF444 PDXDC2P ZNF766 CRYZL2P-SEC16B DMC1 SLIT1 CHML RN7SKP204 ODR4 TAF12 RDM1 GABRE EVC2 TPRN RNF207 EXOC3L1 TLCD5 ENSG00000279322 ENSG00000267120 DUSP23 ARAP1 LOC124904546 ZSWIM4
NDUFB11 IKZF3 AC079305.1 ENSG00000248693 DOCK8 OAT ENSG00000187762 ANKRD53 RABEP2 ARMH1 CD82 AC002128.1 POU4F1 NUDCD2 PNP SLN MESP1 AC010325.2 LOC105372295 Y_RNA SEC23IP METRN MT-CYB GRB7 SLC18A3
TUBGCP2 COQ8B ENSG00000270889 PRDX1 SLC35B2 FKBP3 AC145124.1 COA8 PPCS PLCH1 ARMC7 AC009097.4 LGALS3BP ENPP2 AKR1B1 COA7 KAT5 B3GLCT ENSG00000214189 NCSTN ENSG00000176124 PELI2 SUMO2P19 DNAAF2 ENSG00000120709
RPLP2 LINC01285 RNU6-178P POLR2I IQSEC3 DDX59-AS1 NTNG2 CENPV NEDD4L ARSA HCLS1 VAV1 ASB2 GPATCH4 BICDL2 NDUFA3 KCTD7 CLDN14-AS1 MCPH1-DT IKBKB-DT ANKRD22 CDC42SE1 ZNF252P DNPEP TM4SF19
PDE4D-AS1 CSE1L-DT METTL8 ATP8B1-AS1 CDH24 KLF7 MT-CO1 C18orf32 SEMA3G ENSG00000263884 FAM171B ANKRD28 WDR44 LINC02642 INSYN1 PEX16 ZSCAN21 FITM2 ARID2 FUS CRYZL1 SAR1B CNRIP1 ERICH2 LOC101927825
DFFB ZNF793-AS1 AC244034.2 LINC01970 ENSG00000253125 STARD7 RAB3C SH3GL2 MALT1-AS1 BEX4 CFAP65 LCMT1-AS1 NPLOC4 HAUS1 AL732292.2 SNHG15 UBE2D2 CBR4 EMC2 PDCD11 DRAXIN ERICH5 CA10 RN7SKP175 AC004691.1
LIN7B GRK6 BRWD3 AL033528.2 MACF1 AC098850.2 FAT4 NBPF11 FLVCR1-DT ARF3 ASAH2B ENSG00000261071 MTA1 ENSG00000124224 TXLNG AL122023.1 IDI2-AS1 PTPN9 ZFP2 TMEM67 LINC00707 KIF3B RFXANK RIN1 NARS2
SUGCT C19orf48P ENSG00000229766 AL592295.4 STX3 AC009093.6 MEIS1 SMARCA4 SYVN1 COX10 HOMER2 IL12RB1 WDR45 OVCA2 IFT88 ASXL1 AC106791.2 NEK11 ENSG00000280417 ADAM22 SEPTIN10 LIPH DST AC078802.1 UBAP2L
SLC12A8 TOE1 NLRP4 ENSG00000235013 SNHG4 ENSG00000277269 LSM2P1 ABHD1 ENSG00000105889 ENSG00000258754 CLDND1-AS1 WNT10A NAT10 AC099524.1 RPL10 TRIO EDARADD ENSG00000267858 EGR4 FDXR CABP4 ATG4D CMTM4 IFITM1 ABCA15P
PDIA6 AC135279.4 ENSG00000166848 ZNF888 LATS1 KRTAP5-AS1 C15orf40 OTUD6B-AS1 ENSG00000132204 ELF2 MAFK ENSG00000251445 RUSC1 ENSG00000261002 TRIM41 SUDS3 B4GALNT4 ENSG00000248727 RUSC1-AS1 DEPP1 MINPP1 TMEM169 MAN2B1 IL7 APH1B
MAGED2 AC007686.2 ENSG00000272459 CLN8-AS1 NARF-AS2 NEPRO-AS1 CDCA3 PUS7L SHROOM3 ENSG00000234282 RPS12 LYN BUD13-DT ZNF23 ZNF76 DNAAF5 AP3S2 NLRX1 ENSG00000228485 PHACTR3 ROSSALIND LMO4 KCTD2 AC005379.1 ZBTB11-AS1
QTMAN RFX5 DOK1 UQCRFS1-DT SYNJ2BP TCFL5 LAMTOR4 MTND4LP25 CIMIP5 IFT80 TEX9 AC092354.1 FASTKD4 ENSG00000228078 DGKE PINK1 SLC7A2 SZT2 BSPRY DCK CHN2 RPL24 ENSG00000257818 XRCC2 KRCC1
SNRPE ME1 RNASE4 TADA2B PDE6D SPAG1 RN7SL842P ERP44 ENSG00000283580 AP006545.1 ING3 GLCCI1 HNRNPC LRRC56 SIGMAR1 AKR1D1 PRELID1 BCL2A1 ENSG00000254080 KLHL26 RCE1 RCC1 NTNG1 AL592166.1 KRABD2
CEP70 AL359397.1 E2F3 ENSG00000232115 STOX1 RPRD1B GTF3C1 ENSG00000226160 AC112219.2 PMPCA ARHGAP24 SNORA57 RN7SL473P MYPN NPHP3-ACAD11 PTPMT1 RAPGEF2 BLVRB ENSG00000239926 MEX3D ENSG00000171570 LXN USP46 FBRS ACKR2
MMP23B SLC4A7 PLAC8 NR0B2 LINC02123 BANF2 YDJC CTTNBP2NL AL354824.1 IRF2 PARPBP ENSG00000258881 AP000894.3 INPP5F CERS2 ENSG00000277922 NMU TOP1 TSC1 HOXB5 BMP2K-DT C16orf46-AS1 ENSG00000230284 ENSG00000228293 RAB34
HMMR AC009127.1 CLPSL2 AC093904.1 PLK3 ITPKB ENSG00000240790 THAP8 SSNA1 RPL5P28 AC080129.1 ENSG00000201592 SLC25A32 MIR7-3 ARHGAP26-AS1 LINC00324 CDC42EP1 CBY1 ENSG00000272162 AC104187.1 GAB2 TMEM106B AL353600.1 YIPF6 ENSG00000231160
USP2-AS1 ENSG00000256843 MED10 RFPL2 CACUL1 AMACR ZSCAN16 PROS1 HSBP1L1 AC087239.1 NGRN APP ARFGEF2 DDX10 SERHL KIF21A TMEM203 RALA CASC3 EWSR1 ERVK3-1 IL11RA RPL5P24 RANBP6 IGLV1-47
FTX FN3K PES1 BAIAP2L1 AL121906.1 MOSPD3 ACOX1 PLEKHM1 SAYSD1 ENSG00000283142 SNORD49A GPRC5D-AS1 ENSG00000223575 ENSG00000227135 RIMS4 FEZF1-AS1 TMEM71 RCAN1 SH3KBP1 ENSG00000232912 NPNT FAM167A COL12A1 MINDY2 AC013394.1
PLBD1-AS1 HNRNPUL2-BSCL2 SAMD13 GPHB5 ENSG00000206144 AC001226.1 ENSG00000250011 IMPACT ENSG00000232874 CCDC102B SLC44A3-AS1 ECM1 RN7SL299P SNCA TPP1 ENSG00000261691 ENSG00000231210 MIR2276 TRAM1 AP2S1 CENPF BRCA1 ZNF446 PLEKHJ1 IAH1
FER ENSG00000278144 FOXP1 HERC5 RELL1 CRISPLD2 CEP41 MOAP1 KIAA2013P1 ZFP82 ENSG00000236318 C19orf73 CYP2R1 AC114803.1 BTG2 BHLHE40 SBSPON EIF3D ENSG00000235166 AC091096.1 PDP2 CNST SNORD60 LINC-PINT EPHB2
TANK AC010333.3 MGST1 ATOX1 RNU11 XAB2 LINC01703 MOB3A AC005703.1 LRAT RPS6KA6 CDKN2B-AS1 RNF150 SPATA31E1 CYP1B1-AS1 SEM1 CTNNBL1 IKBIP CC2D2A ENSG00000255968 FAM227B CD9 CCT5 ENSG00000227203 MEF2C-AS1
MIR194-2HG ENSG00000281741 TTC39A-AS1 LAMA4 DHX16 AL445307.1 WDR70P1 RFC2 AC008572.1 SKP1P4 CBFA2T2 RALGPS1 TBC1D31 FSTL1 ZNF441 TMOD2 MIR3926-2 CHRNA4 LOC124900256 TRIR LOXL2-AS1 ENSG00000272752 TMEM192 TRMT1 COPS3
CDC37L1 ENSG00000260219 HINT3 RN7SL363P FAM219B ENSG00000228288 GAA RPS11 LRRFIP2 ENSG00000256827 PPIL2 PIAS2 ENSG00000270919 ZNF491 MYO1G DUS1L KPNA5 LRFN5 CPNE3 MCF2L UNC45A MIR326 AL023803.3 NUDT5 SLC1A3
MED25 ENSG00000268061 KIFBP ZNF83 ZNF566-AS1 EHBP1L1 ABCF2 IL1A MIR548AW MRNIP ZNF185 COP1 PDSS2 RANGRF SLC25A45 MYO5B ZNF8-DT LILRA1 LINC02175 HAGH IFT74-AS1 ENSG00000248861 AL590787.1 TMEM68 AL020997.2
AMD1 ARL3 DNAJC2 LAMTOR2 AC008406.3 SMAP1 AC109492.1 RNU6-1009P TBC1D10B LOC100130357 NIM1K GDF9 RBBP4 SLX4IP ARL6 AC079790.1 ASGR2 IFT20 SNRNP200 ELOVL7 DLG1-AS1 TMEM125 E2F8 ELAVL2 TNPO2
ENSG00000272645 ERMAP ARFIP2 CFAP418 C12orf74 ENSG00000251105 CIDECP2 AP001372.1 ENSG00000267191 ACCS ERCC5 AC012615.1 SCRN1 ACHE OR5AC2 MARS1 PHF20L1 ADCK5 PRG2 DDHD1-DT ENSG00000231584 AREG ENSG00000234962 HVCN1 CKAP2LP1
AC133961.1 RTN3 GTF2I RAD54B ENSG00000253819 ENSG00000268163 CDIN1 PACSIN1 STX11 AP002340.1 CD38 C2 RYR3 ZNF670-ZNF695 VCP ETV5 FBXL14 NFKBIZ SLC25A39 RNU6-1191P TTLL9 NICOL1 TUBB RPL6P23 VMP1
EDIL3 PSMB7 ATG101 FAM149B1 ASS1 AL627171.1 YJU2 CRHR2 AC016229.2 MGMT NEK3 ZNF831 DDTP1 GGCX RNVU1-2 FAM178B ZDHHC23 PIWIL4 PCBD2 DAPK3 HAUS2 FBXO21 AC040914.1 SLC22A31 ABHD2
ZCCHC4 SPATA17 ENSG00000254779 MBLAC1 EPG5 MACC1 KCTD21 ERP29 IFITM10 PIPOX KDSR HDAC6 NFIC GPR150 CIMIP2B SLC35F3 RNF138 INKA2 CKAP5 NCBP2L CALCOCO1 CCDC13 AC009961.1 IGHD3-16 CLUHP3
GLTPD2 MANF GLDC DHRS13 CDK3 DIABLO NEMP1 ENSG00000214999 EFHB CIRSR DCDC1 HGS CACNA1G JTBP1 OR5H1 LINC02032 TRBJ1-6 ITGB1-DT MKKS ZNF704 CAMSAP3 MIR4500HG PCSK7 HHIP-AS1 MARCHF3
TPRX1 CCT6A RPS19BP1 ENSG00000266036 PECR AP001412.1 DHX15 TLL1 PLXNC1 SNF8 EP300 CPEB2 WDR11-DT SRR TKFC AC005041.3 SLC16A1 ZSCAN16-AS1 ENSG00000258718 FARP2 EPHA4 EEF1G TEX50 CAPNS1 LYRM4
TRBV13 ATP10A PRMT6 LY6K ENSG00000254979 MAN1C1 P4HA1 TRPM6 APOBEC3D C5AR1 CCT8 NDUFS2 FAM78B ENSG00000239445 GID4 TMEM177 RN7SL222P EFNB2 AP4E1 TP53 ENSG00000268750 ENSG00000225297 ARL5AP3 ITGBL1 STYX
FAM111A SESTD1 RBM33 ENSG00000267022 MFSD2A NDUFAF1 PPP1R18 AC008080.2 ENSG00000272916 MYO1F ANKMY1 ZNF268 ACAA2 ENSG00000253853 TRIM25 FGGY ZNF699 AL133368.2 RNF182 UIMC1 MIGA1 PMS2P3 PFN1 PSME2 AVPR2
PRKD3-DT AGBL3 NECTIN2 USP8 RPL36A PTTG1IP ENSG00000255257 GXYLT1 DENND6A TNFRSF11A ENSG00000281167 TSPAN12 PSMG3-AS1 AC106864.1 ENSG00000280040 AC087289.5 CDC42BPA TSPYL2 ZNF101 PIGM BOP1 LOC100533631 PLK1 ICAM5 ENSG00000255835
PRO1804 MKX LINC00877 ENSG00000251161 MED20 ENSG00000266969 PDZD9 DSC3 OPRL1 GAB1 AKR1B15 ENSG00000243993 LINC02846 RPL27A SYNGR4 GRIA4 AC120024.1 LINC01348 FBXL19 DPY19L4 LMF2 ASB7 PPP1R14B-AS1 BRINP3 C19orf38
ENSG00000253133 RPL21P103 GAS7 CDK5 HTATSF1 SIRAL1 LOC100129434 MTND5P7 HDHD5 HSD17B4 HUWE1 CDNF APPL2 MGME1 ZNF621 CHID1 CENPQ SACK1G MIR7111 WRN ZNF136 ARL8B FBXO25 H2AC10P LOC102723834
SNORD87 LINC02145 ATP5MF-PTCD1 POP1 TMTC4 MELTF-AS1 ENSG00000233021 ABL1 PARP10 ENSG00000261832 NAPG DCTN4 CCNE1 PSMD4 BX539320.1 PGLS-DT ENSG00000248156 TGFB3 SEMA4A CCDC28A PRMT3 PPP2R3C TTC41P GGPS1 ADAMTS19
DGUOK IL17RD PKN3 MYCBP CTU2 BTN2A2 KRT13 ENSG00000269741 MIR200C NEBL TM4SF4 CYP27C1 PLEKHG4 AL136309.4 CRB3 RN7SL2 CDH3 ENSG00000259353 AC044849.1 PRSS21 ZBTB45 FBXO43 RUNDC1 ENSG00000115239 AAAS
AC110597.1 KHK WDR45B GPR137C CNOT12 USP38 ALDH5A1 SMAD2 ETHE1 AKNA SF3B1 DIPK2A TRIM35 SNED1 MRPL58 FAM204A HMBOX1 RUVBL1 ENSG00000269026 ZC3H11A ENSG00000249112 ENSG00000259687 SYCE3 JARID2-AS1 MPPED2
MTHFS MTURN KLK1 ENSG00000273345 IGHD3-3 VDR ENSG00000254216 OST4 TREX1 TM2D2 ERGIC3 HEATR5B ALG13 EPN2 PTAR1 PLK5 LOC100422399 PTRHD1 PADI1 MRPS11 GCDH ENSG00000198923 AC004160.1 SLFN5 MIR542
AC079760.1 ANKRD13A FAM81A AC100823.1 ENSG00000278999 LIF-AS2 ENSG00000263748 ENSG00000280435 WEE2-AS1 MRPS5 JOSD2 RGS3 ENSG00000280828 SNX5 LYSMD3 WFDC3 RXRB SPIRE1 PRSS35 RFNG DUOX2 ZNF133 KBTBD7 MICB SYN2
GATC STN1 ANGEL1 ZNF211 MOSPD1 KATNA1 FOXA1 SGSM3 ZNF232-AS1 APOL6 EPM2A-DT ZNF596 SLC9A2 AL445685.1 STEAP3 APOA2 HCFC1R1 ENSG00000196605 BACH2 ENSG00000257800 PSMA4 PIH1D1 ENSG00000272104 SPICP4 PITRM1
CEP350 GPR68 LOC124900637 RNF141 CDK19 C2orf76 TICAM2 CR559946.2 POU3F1 SYT7 AL358790.1 AL662844.3 RPL27 UBIAD1 AL603840.1 FA2H EMC4 ENSG00000248092 RNU6-1276P ROMO1 FYB2 AC134682.1 ZNF17 MIDN DYNC1I2
AC005381.1 TUBB4A AL136131.3 ZNF107 MIR1302-3 ENSG00000237279 DTYMK TGIF1 DNAJC3-DT PRECSIT TMTC1 CPNE5 CMYA5 RNA5SP18 SPPL3 ENSG00000253884 NIBAN3 FOXA3 RIPK2 FOXQ1 AC091946.1 ARL15 UQCR10 PSMB5 C2orf78
IPMK KLK9 ENSG00000258179 ENSG00000267986 FABP4 JMJD4 SLC1A1 AL583722.3 PLGRKT ENSG00000178882 ENSG00000259641 BRD9P1 ISG15 IKZF5 AP000347.2 CDC37L1-DT PRCD RPSAP31 MTG2 SLFN11 LOC101927993 PANK2 BTBD7 RSRC1 SNCAIP-AS3
